GO term: positive regulation of integrin-mediated signaling pathway
Species: Macaca mulatta
Database: Gene Ontology annotations
Description: Any process that activates or increases the frequency, rate or extent of integrin-mediated signaling pathway.
Identifier: GO:2001046
Synonyms: positive regulation of integrin-mediated signalling pathway
Parent terms: is a positive regulation of signal transduction; is a regulation of integrin-mediated signaling pathway
Regulates: positively regulates integrin-mediated signaling pathway
Aspect: biological process
Evidence codes: IBA biological aspect of ancestor; IEA electronic annotation

Genes annotated directly: involved in, IBA (4):
LIMS1, LIMS2, A0A5F8A6Q5, EMP2

Genes annotated directly: involved in, IEA (4):
- CD63 (CD63 molecule)
- FLNA (filamin A)
- LOXL3 (lysyl oxidase like 3)
- VTN (vitronectin)
